Structure: ciliated olfactory receptor neuron
Species: Danio rerio
Database: Alliance of Genome Resources curated wild-type expression
Description: An olfactory receptor cell in which the apical ending of the dendrite is a pronounced ciliated olfactory knob.  The soma is located basally in the olfactory epithelium.
Identifier: ZFA:0009358
Synonyms: ciliated olfactory sensory neuron; ciliated sensory neuron
Parent terms: is a olfactory receptor cell
Aspect: zebrafish anatomy

Genes expressed here (7):
- trpv4 (transient receptor potential cation channel, subfamily V, member 4): (Adult, immunohistochemistry) PMID:21678526
- bdnf (brain derived neurotrophic factor): (Adult, immunohistochemistry) PMID:35563087
- cc2d2a (coiled-coil and C2 domain containing 2A): (Larval:Protruding-mouth, immunohistochemistry) PMID:21816947
- arl13b (ARF like GTPase 13B): (Larval:Protruding-mouth, immunohistochemistry) PMID:21816947
- cnga4 (cyclic nucleotide gated channel subunit alpha 4): (Larval:Day 4, RNA in situ) PMID:38271330
- rltgr (RAMP-like triterpene glycoside receptor): (Larval:Days 7-13, immunohistochemistry) PMID:29044184
- ompb (olfactory marker protein b): (Hatching:Long-pec, RNA in situ) PMID:18480279; (Hatching:Long-pec, RNA in situ) PMID:35226401; 5 more
